Retrosplenial area, dorsal part, layer 1
Mus musculus (genes given as human orthologs), Harmonizome dataset Allen Brain Atlas Adult Mouse Brain Tissue Gene Expression Profiles

Set type: tissue
Association: gene-tissue associations by differential expression of gene across tissues
Measurement: gene expression by in situ hybridization

High expression (1045):
SPTAN1 LSM11 MLLT11 PJVK MAPK8IP3 MATR3 LDB1 B3GNT1 CCDC71L SLITRK1 PJA1 EFL1 RGS13 DVL1 ACTR10 KCNA2 SLC61A1 ARNT HSPH1 ST3GAL5 NEUROG1 SEC11A COX18 CTTNBP2NL FBXL8
WDR37 ATOH8 UBE2M BET1L SLC39A4 CCDC124 MCAT VCF1 PARP2 EPOP CACNA1S DHX16 KEL ATXN7L3 IRGC LINGO2 MRTFB SLC41A2 NPNT VSIG1 ROS1 KPNA6 FANCB OCSTAMP THY1
MAF1 RP9 VPS33A PI4KA FANCI TNFRSF11A ANGPT4 MKRN3 THNSL2 HCFC2 ZBTB7A CCNG1 SPECC1L STRA8 MAP9 CHD1L SEPTIN1 RALGAPB C5orf63 KIF24 TRAPPC12 RCN3 NAF1 USP27X SHARPIN
WEE1 PIGC SYT1 TSN UPF3A NEU1 TMEM45B SLC25A45 NCF4 DDIT3 SUMO2 SNRNP48 ATF7IP2 FXYD7 HNF1A MXD1 MAPRE3 CUX2 TNKS2 IBA57 FLRT1 ARFGEF3 PPY BLVRB GDF2
RAB6B TOB1 LRP1 NAIF1 SLC4A10 RALY SF3B1 MAN2A1 TAOK2 TMEM81 EIF2S2 ZNF175 ATP6V1C1 TFAM PTPN14 WIPF2 PKN1 NHERF4 TNN YBX3 IKZF2 BLTP3B FBXO41 ADAP1 EPG5
SRM RNF144A LRRK1 RNF4 TES IFRD1 LACTB2 MBD3 NUDT16L1 HTATIP2 TRAPPC1 LSR GNAT2 FANCC TIMM13 HSPBP1 TM9SF1 RPL15 GNL1 CNBP DUSP7 TMEM132D NDUFA12 PRELID2 LAMC2
MRPS34 RBM28 YEATS4 MEI4 ELP1 HIPK3 SMARCA4 CTSA LARP6 CHCHD2 CBFA2T3 PIGW ROCK2 CDK10 UQCRQ C11orf68 ELOVL2 PGM2L1 CDC25B EGR1 MRGPRX3 LRCOL1 TDRD5 DNM2 TENT4A
PGAP4 WDR17 MINPP1 CASP8 BCL11A DSCC1 SYN1 CAPN15 BORCS7 CYTL1 GUCY1B1 ING2 FGF6 PSMC3IP CELA2A TMEM44 SOX15 CCR2 FERMT2 GPAT3 MATK ODAM CHD5 GNL3 KCNG2
ATRIP ANKRD39 R3HDM2 PAK4 SEPTIN9 BORCS6 C11orf87 NLGN1 GALC SHANK2 RPS2 GAB2 OSBPL2 CSRNP3 LYRM1 EIF4E YIPF1 C17orf75 ZC3H10 HAUS2 APBA3 RAB33A FGA BRSK2 DDX24
CFLAR CEP57 SECISBP2 CYS1 BECN1 STRAP OR5I1 GBA2 FAM3B LOC102723903 TNFRSF13B ACAP1 CREG2 ZSCAN10 RGS4 KBTBD4 SH3RF1 C2CD4C ADGRD1 PPP1R14D ATF1 KHSRP POP1 SUSD4 USP19
TRMT1L WDR26 RHOC DUSP14 CYRIB MAFF PTPN23 NGRN VIP DCTN1 TIPE1 PRKCE OPCML TEX30 ATP6V1F WDR82 RNASE1 THRB SCGB1A1 SERTAD2 PLAC8L1 SGSM2 SYCP1 PLA2G2E CA5A
POLD4 CASQ1 UQCR11 TINAG FPGT GARIN5A TIPRL NRROS TRIM23 TOE1 PLEKHM3 STRN4 NEMP1 CYP39A1 DAND5 CADM2 CFAP90 H2AC15 LGALSL TNFSF4 EDEM2 OBP2B MAP3K9 OGFOD2 IER5L
ADNP2 TMOD2 GNB1L LAMP5 CYFIP2 POLI LRBA PIK3C2G HEMK1 TOR2A RBM12B KMT2E TMEM119 TBP SMYD5 ANKRD17 GPR33 EMC2 ARHGAP32 JCAD MAGI2 MYSM1 ABHD14A CYB5D1 VMP1
NET1 DCPS FBXL9P PTPRN2 WFDC5 CDK5 SAMD11 TKTL2 SERINC1 CRBN FHIP1B WDFY4 LMF1 GPR18 GIPC2 ABI1 UBE2D3 UBAP1 MCOLN1 CNPPD1 RP1L1 SERINC3 CLEC5A JPH2 CYB5R4
NUDT17 DDX50 VPS13A KRTAP15-1 STARD8 TSLIG2 LIN37 SH2D3C AFAP1L1 MIB1 MGAT2 PYGM TBC1D30 IL20RA GABRB2 KCNQ5 FAM167B MYO18A SSBP1 PLGRKT PM20D2 UBE2T HPGD GMEB2 OSGEPL1
SLC66A1 PABPC1 OR13C8 CD7 LHFPL4 DDRGK1 ZPBP LMCD1 SEC14L3 AKR1C4 POLR3G OTUB2 AFG2A HYAL4 PARVB SLC3A2 CDKL4 EYA2 CSTPP1 RFX2 SAYSD1 AIFM3 LIMS2 LEO1 PCDHB15
ZNF627 MPZ FGFR1OP2 RAD1 KLF15 ARC ADAM28 ECI1 SPARCL1 CCDC18 KREMEN2 SLC10A3 MPV17L OR4N5 CYC1 PAPOLG ZNF787 LTBR RRP15 SULT6B1 KLHL32 CDH12 MAP1LC3B USP7 CCDC38
MKNK2 CEBPE TWF2 CA5B PIM3 FRY CTNS GALR3 NPVF NDST3 COG3 RBPMS WDR27 CD3G BHLHE40 PPRC1 ZNF250 HSPA2 RAG2 COPZ1 NBEA TXNDC2 SMC4 SKIC8 XRCC1
WDR83 USP4 ZC3HAV1 TAF1 NCEH1 CD53 MIEF1 PACSIN3 ZNF281 NEK8 OAS2 BTBD10 APBB1 DVL2 SERBP1 NLRC3 LTB FAM76A PSMB4 FLVCR1 PSMA1 PPP1R27 ATP1A1 ADAMTS9 WNT10A
TEAD1 NUDT18 EXOSC10 POFUT3 PRDX4 PRR9 USF2 STARD7 SIM1 ACER3 RNF114 RGL3 MED14 GLMN DTWD1 FAM151B CNNM1 ANGPTL1 IWS1 MRAS CRABP1 RCOR2 DKK3 DIO1 RPTOR
JSRP1 IL7 MPP4 ATAD5 SS18L2 HES2 RANBP9 RO60 SLC23A1 S1PR4 CGGBP1 PGC BTBD7 ESF1 PSMD7 TTC19 GCA SOWAHB CAPN5 HOXB6 ACAP3 OSBPL8 NEURL3 ECHDC1 PDPN
PRR16 ABCC10 TBX22 CDK15 RABIF RIMS3 C9orf152 SUCLG1 STK11 CD72 RTL1 PPP2CB RPE PSD3 KLHL18 DNAH8 SIM2 TIMMDC1 INPP5D SHLD1 DSG3 RIPK2 OAZ1 STEEP1 ABCD2
RPAP3 WASF2 USP22 NECTIN2 CYP46A1 CALHM6 MTX1 ACOT9 ZNF275 HPS6 RAPGEFL1 DYM HAGH ALX3 PPM1N ZBTB7B CLDN23 HOXD1 STON2 HECW2 MAD2L1BP ZNF354C SH3YL1 BMP1 DHX32
FOXF2 GLCCI1 ABCB6 ADIPOR1 CROCC TRIM10 MMRN1 POLR1C GPKOW NCF2 ALAS2 SPATA2 GNRHR TEX11 PUS7L SACK1E C1RL POLDIP2 TRANK1 UEVLD MAPK4 MZF1 OR13A1 DAB2 SH2D1A
AMPD1 CDIN1 OR2AG1 SCP2D1 OR1D2 ENTREP2 CLCN2 TRIAP1 PADI2 KCNK5 SEPTIN6 C8orf74 OR1M1 AGTPBP1 ZNF559-ZNF177 MDH1 RPA3 CBX6 C12orf57 FYB1 B3GNT7 SNAP29 STAM RGMB ZER1
C7orf25 OASL DNAJC17 SPO11 ADPGK ITGAD ZNF365 DMTN FHIP1A NSD3 IRX6 SLC36A2 COA8 MAGEB18 ADCY2 IGSF9B FOXK2 EVC2 LRRC3C PCED1B CLP1 CIB4 EDN2 C17orf58 IBSP
ISM1 GAL3ST2 ABCB11 CSNK2A2 DYDC1 FGD1 CNOT8 FOXRED2 AQP2 ADRA1A KCNN4 CLDN7 ZAR1 PRR14L IFFO2 GFRA2 PDZRN3 PRND ZNF799 GYPC KCNH5 STK32B NCBP2 ZFAND4 PKNOX2
POLR2D GDPGP1 DDX55 C1QTNF2 SSB TTC38 TINAGL1 PCK2 MAN1C1 HOXC8 DUSP6 SPATA31F1 KIAA1191 PCGF2 OR6F1 FBXL13 AARD TMEM39A THADA C1QC ZNF469 POLR3H TOMM22 ZNF771 BAP1
TRIM6-TRIM34 ARL14 CCL17 TMEM243 NRARP GRIN2B PUM1 PRSS58 CHD1 UGT1A6 CABP5 FAM234B KANSL1 CSGALNACT1 EPYC TCEANC CD300E PPP3R1 KIFAP3 NEU3 PATE2 TSNAX CDADC1 MYOD1 KIF11
MAP2K7 EDN1 RIOX1 UACA ZNF287 CLPP DAXX RAB17 WDR25 ARPP19 NFIX INPP5E UNC45A HOXC12 ZYG11A TESK1 OGG1 CDS1 IFT172 HIVEP2 CRACR2B SOD3 GALE EBI3 TRUB1
SVIL PLPP7 NDUFAF4 TCF25 CDK5R1 FAM135A DCLRE1A MEGF6 FADD RPS6KB2 TOMM40 SMAD9 SLC39A1 SLC27A5 TRIM63 ARL16 MYCBP UQCC6 EXTL2 EPOR CHIT1 SERPINB12 SNTG1 MYRFL TRIM31
POMGNT1 IQSEC1 CPLX3 SSPN SNRPD1 SMARCC1 FAM220A KIF21B MEOX1 MLIP NACC1 PER3 GDF1 FABP3 CPOX GUCD1 NUDT5 DUSP9 ZDHHC8 RIC8A POLR3B B3GNT4 HOXB1 PCBP4 SERPINF2
LZIC SH3PXD2A PDCD2L ZNF606 UPB1 WDR86 GPX1 TMEM106A CCDC154 GDF6 ASIC4 PCSK1 GATAD2B PGPEP1L TNRC18 LDLRAD4 C4orf46 CRTC1 GATAD1 TAF2 LYPD8 DDO WDR62 DCAF12 CYP24A1
KCNH3 RAB39B IL5 ZFPM2 RNF169 SKAP2 GPR179 MON1B ZDHHC23 OR56A4 DMRT2 KDM7A NUBP2 METTL4 NFKBIL1 KCTD13 MRPL18 CHTF8 KLHL27 CPNE5 UBL4B GNAQ TOMM34 ADGB WDR77
TMEM222 PRKAG3 CSTF3 SLU7 WFDC8 STX1A SPOP CTDSPL2 LRRC41 ATP7B AGRP OR51I1 IGFBP4 CRYBG1 JAK2 ANKRD61 ZNF436 MFSD2B RIPK3 TAF12 ZNF91 GRIK4 FCF1 CLEC4M SYTL2
C1orf174 NAT8 JRKL TTC13 POLG SEMA6B EMC4 ZNF426 MTARC1 PTGER3 FRS2 NUP58 PSMB8 RALGPS1 SGCZ NEUROD2 OSGEP PLEKHA4 CNTN4 ADIPOQ ADAP2 PRG2 XKR8 PRAG1 CNKSR2
HAUS7 CACNB4 DAPK1 CLIC1 LLGL2 AGPAT1 SLC34A3 GSTO2 RAB40B CAMK2A ANKLE1 RNF41 F13B TAF1D MST1R SPC24 ZHX3 MARK2 CENPK SPAG5 SPSB3 LDB2 SMC1A CASP2 TFAP2C
DUSP18 FBXL14 WDCP BAG5 PAX2 BDP1 RNF19B CDPF1 HOXD12 GPAM LOC102723899 FCHO2 PPP2CA ALDH6A1 THTPA TMEM196 SRPK2 CLCN7 COASY KHDRBS2 POU2F3 CCDC28A TMPRSS11E SRRT IFT54
CYP4F12 MSL3 INSM2 PLXNA2 GRK4 DYNC1LI2 CSTF2T PCCA S100A4 RTBDN AP4S1 HSF5 KIAA0753 CRISP1 SEZ6L PLEKHO2 ZNF827 RNASEH1 MED25 SLC26A3 BRD1 RMND5A RBM27 PLA1A PADI4
BBLN NARS2 XRCC2 ZFP36 LMOD2 NAT2 HIPK2 AMD1 DLL4 TRIM45 XPNPEP1 TMEM151A RFT1 RAPGEF5 CSTF1 EIF2AK2 COQ8A NCKAP1L OTOP1 CCAR2 DCAF8 ADGRL3 ATP8B1 PHLDA2 HLF
TSLIG1 DCAF5 ATG4B SIKE1 BICD2 OR51T1 CXCL17 KCNQ3 IGFBP6 FAM78B DCX KY PCLO CFAP107 DDIAS GRAP TYRP1 FGD5 DDX46 SPRED3 AP1S3 LYRM2 SLC16A2 UBTD2 SLC1A5
PDIA5 SUSD2 ALKBH1 H2BC18 MMGT1 FBXW7 LINGO1 ANKRD34C MRPS17 LZTS2 TMEM168 BCL7A PRDM6 MYLK3 C8orf82 AIRIM DRC11 PPP1R3F ARHGEF25 ZMYM5

Low expression (549):
CTNNBIP1, PAOX, RANBP10, WDR33, UFL1, BAHCC1, SERPINB13, CEP170, HOXC11, PCDH17, CIAO2A, PCOLCE2, LCP1, SLC17A8, CORIN, GLYAT, MTX2, CPSF3, TRMT10C, GALR2, CRHR2, BARD1, RAB7A, JKAMP, CDC25A,
FLI1, GPR68, TEKT3, TBATA, FUCA2, CISD3, CDH16, IFT70A, ID4, RBM19, SDF2, BST1, PNMT, ZNF202, GPRC5A, ZNF438, BCL2L12, SH3GL3, PTGR2, CDC42EP1, FAAP100, SLC6A16, DUT, EFNA4, COMTD1,
FCER1G, HACD4, SPG11, TRIQK, PCNA, F2R, PHKG1, GPR65, PNMA3, GBP3, FSCN2, ALOX5AP, CLIC5, ADAMTS5, LGALS8, ARID1A, DYNLT4, CHN2, PTCRA, EIF2AK4, TP53INP1, LNPEP, TACR2, C18ORF21, RAB9A,
ENTPD6, AHRR, MAP2K3, RPS6KA5, CPA6, METAP1D, CHIC2, HGD, MFSD1, CD274, ASCC3, CDH23, CCDC146, OR4K1, ZNRF2, ALX1, PRKCSH, NGFR, LRSAM1, FOXD3, PDE6D, MAPRE1, C3orf18, TRAPPC2L, EGF,
PEX7, KLHL5, GJB1, ZNF488, LSS, MRPS28, GJD3, SLC45A3, EPS15L1, CLCN5, ADGRG2, COX15, LIG1, POPDC3, ZMPSTE24, FFAR2, RBL1, ODAPH, MRGPRD, ATP1B4, SMAD5, SEPTIN14, VPS72, AKAP8, ARL8A,
CCNA2, CYP20A1, ZSCAN22, ASB2, SEPTIN3, CHRNB2, ARMH4, NAA16, THRA, PAX8, INTS1, APOE, NUP43, DEPP1, FBXL4, MAN2B2, LARP1, ZYX, GCC1, NHLH1, GPR82, BTLA, EDNRA, F2RL2, SMIM8,
KLHL10, CARD11, P2RY6, DYTN, POLR1H, DOCK10, NEUROD4, C19orf47, VKORC1L1, COQ4, RUNX3, FKBP14, SEMA4A, KRTAP13-2, PCF11, SENP8, NCAPG2, KNG1, MMACHC, GPALPP1, SARNP, PWWP3B, MATN1, HINFP, ATP13A5,
TMEM9, ISLR2, UBE2C, TCF21, CRB1, RIN2, POM121L2, TTC29, SEMA5A, SYT4, RMDN2, C1QBP, BOP1, XPA, TMEM100, TRIM59, MMRN2, GSN, TEAD2, CD3E, ADRA2B, BMPR2, CCL4, SKA2, AKAP3,
EIF4G2, TMEM186, MRPS22, LRCH1, NMUR1, TEX2, UBAP2, VCP, PRPF8, CPSF4L, EGFL6, SLC31A1, WNT5B, CA1, RSAD1, FRMD4A, TSPAN9, EFCAB5, AP3S2, RGS7, RFK, ENSA, COPB2, CORO1C, TMC1,
TRH, MPDU1, STC2, CD2BP2, DCBLD1, ARHGAP19, TUBB4A, IL1A, BTN1A1, ARSI, NDUFA6, MYBPH, ABCA9, ANKRD35, TSPO, NDUFB7, CLDN14, MGAM, TULP4, OGDH, BBS10, NICN1, EIF2B4, DYRK1A, DPYSL4,
AGPAT3, WDSUB1, STEAP4, ZNF764, TMEM147, DLL1, WIF1, NR3C2, A1CF, SSPOP, TSSK2, NTS, HMCES, RNF138, BCKDHB, HPD, IRF1, ELMOD3, PIGQ, PCTP, TMLHE, ARHGAP22, SCARA5, CNN1, NUDT21,
ABRAXAS2, GJC3, BCAP31, PGM1, ATAD2B, ALOX15, OS9, GPR35, DDT, SPTLC1, FAM162A, HIGD1B, SLC25A10, COL4A2, PCSK7, NMUR2, RTP2, UBIAD1, VAT1, EMG1, REEP4, PPP2R5B, KIF5B, TSLP, OSGIN1,
TFF3, GDF5, FAM234A, SLC40A1, NLGN2, DNAJC15, BDH2, HCAR1, ATP2B3, AGBL3, ZC3H8, SH3BP5L, CMC1, UTP6, POFUT2, IL33R, FNBP4, CDC34, PRKAG2, SPTLC2, SH3TC2, ALG2, ZDHHC20, PPOX, TMC6,
FLYWCH1, ANXA6, NELFE, CMTM7, WNT11, HIF1A, LIPE, BATF3, PRLR, TRMT5, LDHD, RNF34, SACK1H, QTRT1, ETV3, PHOX2B, TTC12, BLTP2, TPMT, WDR1, P4HA2, GCC2, TRPC4AP, ABHD5, CXCR4,
TSPAN4, PPARA, PLEKHA1, SPRY1, PRPF3, CWH43, TMEM125, SAMD8, RTKN, ACSM5, ADAM7, CALCRL, ZFAND2B, ZNF595, RPL35A, LHX1, MRNIP, C3orf38, RADIL, CFAP263, GPRC5C, MGAT4A, CCT2, SLC25A17, SLC36A4,
LGALS4, OR4C45, ZC3H14, RAB7B, DAP, FIMP1, GTF3C6, SULF1, P2RX7, DTX3, WTIP, ZBTB39, MYO1G, TMEM101, STAT3, SAA2-SAA4, BCCIP, NAB1, DSC2, RHPN2, MAPK3, BAZ1B, NDUFB10, BNIPL, CHID1,
TANC1, MARCHF7, USP48, KDELR2, EHD4, MACC1, PREPL, POU2AF2, ALDOB, DQX1, PRRC2C, ATF4, ANO6, FTCD, SETBP1, SLC16A6, ZNF773, AQP9, AP3S1, ZNF654, TFB1M, RUSC1, PTDSS2, RHOQ, BACC1,
LAMTOR4, TIMM17A, ASB7, CD44, SNAPC4, GNPNAT1, KARS1, VAMP4, TARBP2, ENPP6, ZNF449, SHMT2, ZBTB20, AGA, COPS8, LEF1, ATM, ODAD2, UBD, HHAT, RPSA, CEP68, SNX20, PSMD2, C1orf198,
NHLRC3, NXPE2, SLC35A4, NSUN5, COL4A1, ATP5PB, NRL, GNAT1, DENND1B, CASP6, ATXN2, AIF1L, CDX2, ALG6, CD79B, CDC14B, LINS1, GATA1, CCDC157, CSN3, IL13RA2, IGFBP3, TBC1D9, CHEK1, SFXN1,
HHATL, H2BC10, ARHGAP6, IRF6, IFNE, MED28, ESRRG, CYP51A1, WDHD1, GPC3, ALKBH2, FIZ1, SPATA24, ASB4, SMIM20, ANLN, OSER1, GFRA3, GPR45, CFD, YBEY, BRCA1, SLC44A4, INHBC, TMPRSS15,
HNMT, GFUS, VTA1, NAPEPLD, PRMT3, ABCG2, GPI, DAAM1, PBX3, GPR63, RPS19, CRB2, PDCL, FDPS, ADGRB3, TPO, ANTKMT, FAM149A, ARMH3, SMPX, RNF130, ECE2, TXNRD2, TK1, ADAMTS16,
GPHN, TNS4, MRPS5, TSPAN13, GPR101, MYDGF, NGDN, TM7SF2, MTAP, ENTPD3, GNAL, DHX40, XRCC3, PUF60, MATCAP2, BOLA3, NPHS2, CRYBB3, TEKT1, COX10, TBXAS1, SYT12, MVK, FAAP20
